Disease: schizophrenia 15
Species: Drosophila melanogaster
Database: Alliance of Genome Resources disease annotations
Description: A schizophrenia that has material basis in a mutation of the SHANK3 gene on chromosome 22q13.33.
Identifier: DOID:0070091
Synonyms: SCZD15
Parent terms: is a autosomal dominant disease; is a schizophrenia
Evidence codes: IEA electronic annotation

Associated genes (1):
- Prosap (prosap): implicated via orthology, IEA based on SHANK3 (Hsa)
